# Stem cell, Cartilage

Organism: Homo sapiens
Source: CellMarker 2.0
Tissue: Cartilage
Condition: normal

Marker genes (9):
- NT5E (5'-nucleotidase ecto): reported as CD73; experiment (PMID 22358233)
- ENG (endoglin): experiment (PMID 24495322)
- STRO-1: experiment (PMID 24495322, 28885289)
- POU5F1 (POU class 5 homeobox 1): experiment (PMID 24495322)
- CD44 (CD44 molecule (IN blood group)): experiment (PMID 22358233)
- CD9 (CD9 molecule): experiment (PMID 22358233)
- THY1 (Thy-1 cell surface antigen): reported as CD90; experiment (PMID 22358233, 24495322)
- MCAM (melanoma cell adhesion molecule): reported as CD146; experiment (PMID 23474328)
- ALCAM (activated leukocyte cell adhesion molecule): reported as CD166; experiment (PMID 24495322)

Cell Ontology: CL:0000034
Papers: Characterization of human adipose-derived stem cells and expression of chondrogenic genes during induction of cartilage differentiation. Clinics (Sao Paulo, Brazil) 2012 (PMID 22358233) | Human dental pulp stem cells expressing transforming growth factor beta3 transgene for cartilage-like tissue engineering. Cytotherapy 2013 (PMID 23474328) | Characterization of colony-forming cells in adult human articular cartilage. Acta histochemica 2014 (PMID 24495322) | Mesenchymal Stem Cell Levels of Human Spinal Tissues. Spine 2017 (PMID 28885289)
